Organism: Caenorhabditis elegans
Source: Alliance of Genome Resources disease annotations
Evidence codes: IEA electronic annotation

Associated genes (19):
- agt-1 (Methylated-DNA--protein-cysteine methyltransferase): marker via orthology, IEA based on MGMT (Hsa) | implicated via orthology, IEA based on MGMT (Hsa)
- apr-1 (Adenomatous polyposis coli protein;Adenomatous polyposis coli protein-related protein 1): implicated via orthology, IEA based on APC (Hsa)
- cnp-2 (Calcineurin-interacting protein 2): marker via orthology, IEA based on MUC1 (Hsa)
- F11E6.8 (Protein kinase domain-containing protein;Serine-threonine/tyrosine-protein kinase catalytic domain-containing protein): marker via orthology, IEA based on MET (Hsa)
- F56A4.3 (GST N-terminal domain-containing protein): implicated via orthology, IEA based on GSTP1 (Hsa)
- F56A4.4 (GST N-terminal domain-containing protein): implicated via orthology, IEA based on GSTP1 (Hsa)
- gst-1 (Glutathione S-transferase P): implicated via orthology, IEA based on GSTP1 (Hsa)
- gst-10 (Glutathione S-transferase P 10;glutathione transferase): implicated via orthology, IEA based on GSTP1 (Hsa)
- gst-23 (Glutathione S-transferase): implicated via orthology, IEA based on GSTP1 (Hsa)
- gst-25 (Glutathione S-transferase): implicated via orthology, IEA based on GSTP1 (Hsa)
- gst-41 (glutathione transferase): implicated via orthology, IEA based on GSTP1 (Hsa)
- let-23 (Receptor tyrosine-protein kinase let-23;receptor protein-tyrosine kinase): implicated via orthology, IEA based on ERBB3 (Hsa)
- let-756 (Protein let-756): marker via orthology, IEA based on FGF2 (Hsa)
- ncam-1 (NCAM (neural cell adhesion molecule) homolog): marker via orthology, IEA based on NCAM1 (Hsa)
- rnt-1 (Runt-related transcription factor rnt-1): implicated via orthology, IEA based on RUNX3 (Hsa)
- xpd-1 (General transcription and DNA repair factor IIH helicase subunit XPD): implicated via orthology, IEA based on ERCC2 (Hsa)
- Y45G12C.3 (GST N-terminal domain-containing protein): implicated via orthology, IEA based on GSTP1 (Hsa)
- Y46B2A.3 (Fibrinogen C-terminal domain-containing protein): marker via orthology, IEA based on MUC1 (Hsa)
- zmp-5 (Peptidase metallopeptidase domain-containing protein): marker via orthology, IEA based on MMP2 (Hsa)

Further genes annotated to more specific terms (46):
- ptc-1 (Protein patched homolog 1;SSD domain-containing protein)
- pgp-12 (P-GlycoProtein related)
- pgp-2 (ABC-type xenobiotic transporter)
- dpyd-1 (Dihydropyrimidine dehydrogenase)
- ugt-61 (UDP-glucuronosyltransferase)
- rme-2 (EGF-like domain-containing protein)
- pgp-6 (P-GlycoProtein related)
- acn-1 (Inactive angiotensin-converting enzyme-related protein)
- crt-1 (Calreticulin)
- ugt-37 (glucuronosyltransferase)
- C03H5.4 (Phospholipase A2)
- ddr-2 (Discoidin domain-containing receptor tyrosine kinase B)
- F53E2.2 (Actin-depolymerizing factor 1)
- ubr-5 (E3 ubiquitin-protein ligase UBR5)
- pgp-3 (Multidrug resistance protein pgp-3)
- pgp-1 (Multidrug resistance protein pgp-1)
- ugt-52 (glucuronosyltransferase)
- zoo-1 (Tight junction protein ZO-1)
- jun-1 (BZIP domain-containing protein;Transcription factor jun-1)
- pgp-4 (P-GlycoProtein related)
- ugt-40 (glucuronosyltransferase)
- pgp-14 (P-glycoprotein 14)
- ckr-1 (G-protein coupled receptors family 1 profile domain-containing protein)
- trt-1 (Telomerase reverse transcriptase)
- exc-14 (RING-type domain-containing protein)
- cdk-1 (Cyclin-dependent kinase 1)
- pgp-8 (P-GlycoProtein related)
- sma-4 (Dwarfin sma-4;MH2 domain-containing protein)
- pgp-7 (P-GlycoProtein related)
- pgp-5 (P-GlycoProtein related)
- ugt-42 (glucuronosyltransferase)
- gpx-4 (Glutathione peroxidase)
- ugt-41 (glucuronosyltransferase)
- lrp-2 (EGF-like domain-containing protein)
- ckr-2 (G-protein coupled receptors family 1 profile domain-containing protein)
- ptc-3 (Protein patched homolog 3)
- rict-1 (RICTOR_N domain-containing protein;Rapamycin-insensitive companion of mTOR domain-containing protein)
- tra-1 (Sex-determining transformer protein 1)
- pgp-9 (P-GlycoProtein related)
- arx-1 (Actin-related protein 3)
- ugt-39 (glucuronosyltransferase)
- ugt-62 (UDP-glucuronosyltransferase)
- rac-2 (Ras-related protein rac-2)
- gpx-5 (Glutathione peroxidase)
- T13H5.8 (Lipid scramblase CLPTM1L)
- gpx-3 (Glutathione peroxidase 3)

Disease: gallbladder disease
A gastrointestinal system disease that is located in the gallbladder.
Identifier: DOID:0060262
Synonyms: gall bladder disease; Gall Bladder Diseases; gallbladder diseases
Parent terms: is a biliary tract disease
Child terms with annotated genes: cholelithiasis (23); opisthorchiasis (1); Gallbladder Neoplasms (26); Gallbladder Disease 1 (11)
